# acetylesterase activity

Organism: Dictyostelium discoideum
Source: Gene Ontology annotations
Aspect: molecular function
Evidence codes: IBA biological aspect of ancestor

Catalysis of the reaction: an acetic ester + H2O = an alcohol + acetate.

Genes annotated directly (1):
- abhd (abhydrolase domain-containing protein): enables, IBA

Identifier: GO:0008126
Parent terms: is a short-chain carboxylesterase activity
